# Inosine (HMDB00195)

Organism: Homo sapiens
Source: Enrichr library HMDB Metabolites
Set type: enzymes and proteins linked to a metabolite
Resource: http://www.hmdb.ca/downloads

Genes (10):
- ADA (adenosine deaminase)
- ADAT1 (adenosine deaminase tRNA specific 1)
- NT5C (5', 3'-nucleotidase, cytosolic)
- NT5C1A (5'-nucleotidase, cytosolic IA)
- NT5C1B (5'-nucleotidase, cytosolic IB)
- NT5C2 (5'-nucleotidase, cytosolic II)
- NT5C3A (5'-nucleotidase, cytosolic IIIA)
- NT5M (5',3'-nucleotidase, mitochondrial)
- PNP (purine nucleoside phosphorylase)
- SLC29A4 (solute carrier family 29 member 4)
